Organism: Macaca mulatta
Source: Gene Ontology annotations
Aspect: cellular component
Evidence codes: IBA biological aspect of ancestor; IEA electronic annotation

Genes annotated directly (3):
- TRMT6: part of, IBA; IEA
- TRMT61A: part of, IEA; IBA
- TRMT61B: part of, IEA; IBA

GO term: tRNA (m1A) methyltransferase complex
A protein complex involved in the catalysis of the formation of the modified nucleotide 1-methyladenosine (m1A) in tRNA. In yeast, it is a heterotetramer of two subunits, Gcd10p and Gcd14p, while in bacteria and archaea it is a homotetramer.
Identifier: GO:0031515
Parent terms: is a tRNA methyltransferase complex
